Organism: Homo sapiens
Source: DGIdb

Targets (6):
- PTEN (phosphatase and tensin homolog): JAX-CKB
- PIK3CA (phosphatidylinositol-4,5-bisphosphate 3-kinase catalytic subunit alpha): JAX-CKB
- AKT1 (AKT serine/threonine kinase 1): inhibitor; ChEMBL, GuideToPharmacology, TTD
- RPS6KB2 (ribosomal protein S6 kinase B2): inhibitor; ChEMBL
- RPS6KB1 (ribosomal protein S6 kinase B1): inhibitor; ChEMBL, GuideToPharmacology, TTD
- AKT3 (AKT serine/threonine kinase 3): inhibitor; ChEMBL, GuideToPharmacology, TTD

Compound: M-2698
